embryonic/larval hypodermal muscle
Drosophila melanogaster, Alliance of Genome Resources curated wild-type expression

An embryonic/larval somatic muscle that is attached on at least one end to the hypodermis.

Identifier: FBbt:00058298
Synonyms: embryonic/larval body wall muscle
Parent terms: is a larval somatic muscle
Child terms with annotated genes: embryonic/larval hypodermal muscle cell (119); oblique muscle (26); transverse muscle (38); larval acute muscle (25); intersegmental muscle (12); longitudinal muscle (36); hypodermal muscle of head (2); hypodermal muscle of prothorax (2); hypodermal muscle of mesothorax (9); hypodermal muscle of metathorax (9); hypodermal muscle of larval abdomen (57); larval internal muscle (48); larval external muscle (39)

Genes expressed here (4):
- mbl (muscleblind): (larval stage, immunohistochemistry) PMID:23118342
- Ogdh (Oxoglutarate dehydrogenase): (wandering third instar larval stage, in situ reporter) PMID:32383294
- Zasp52 (Z band alternatively spliced PDZ-motif protein 52): (adult stage, in situ reporter) PMID:18199432
- Zasp66 (Z band alternatively spliced PDZ-motif protein 66): (adult stage, in situ reporter) PMID:18199432

Further genes annotated to more specific terms (118):
- Act57B (Actin 57B)
- ago (archipelago)
- ap (apterous)
- ara (araucan)
- bi (bifid)
- bon (bonus)
- cact (cactus)
- CaMKII (Calcium/calmodulin-dependent protein kinase II)
- CAP (CAP)
- caps (capricious)
- caup (caupolican)
- Ced-12 (Ced-12)
- CG3735 (uncharacterized protein)
- CG6867 (uncharacterized protein)
- Con (Connectin)
- Csp (Cysteine string protein)
- cv-c (crossveinless c)
- DAAM (Dishevelled Associated Activator of Morphogenesis)
- Delta (delta)
- DENR (Density regulated protein)
- dl (dorsal)
- dpp (decapentaplegic)
- dpr10 (defective proboscis extension response 10)
- Dr (Drop)
- drl (derailed)
- Drl-2 (Derailed 2)
- dsx (doublesex)
- Dys (Dystrophin)
- Eglp4 (Entomoglyceroporin 4)
- esg (escargot)
- eve (even skipped)
- for (foraging)
- FoxL1 (Forkhead box L1)
- fray (frayed)
- fru (fruitless)
- Fur1 (Furin 1)
- futsch (futsch)
- gbb (glass bottom boat)
- GluRIIB (Glutamate receptor IIB)
- GluRIIE (Glutamate receptor IIE)
- gsb-n (gooseberry-neuro)
- how (held out wings)
- htl (heartless)
- if (inflated)
- Impbeta11 (Importin beta11)
- Ip6k (Inositol hexakisphosphate kinase)
- kn (knot)
- ko (knockout)
- Kr (Kruppel)
- l(2)efl (lethal (2) essential for life)
- l(3)A6-3-56 (lethal (3) A6-3-56)
- l(3)H94 (lethal (3) H94)
- lad (ladybird)
- lbe (ladybird early)
- lbl (ladybird late)
- lms (lateral muscles scarcer)
- Lnk (Lnk)
- lqf (liquid facets)
- mbc (myoblast city)
- Mef2 (Myocyte enhancer factor 2)
- metro (menage a trois)
- Mp20 (Muscle protein 20)
- msk (moleskin)
- mspo (M-spondin)
- mtSSB (mitochondrial single stranded DNA-binding protein)
- nau (nautilus)
- Nep4 (Neprilysin 4)
- NetA (Netrin-A)
- NetB (Netrin-B)
- Nlg1 (Neuroligin 1)
- Nlg2 (Neuroligin 2)
- nolo (no long nerve cord)
- Nrx-1 (Neurexin 1)
- nsl1 (non-specific lethal 1)
- nSyb (neuronal Synaptobrevin)
- NT1 (Neurotrophin 1)
- org-1 (optomotor-blind-related-gene-1)
- par-1 (par-1)
- Pax (Paxillin)
- pdm2 (POU domain protein 2)
- Poxm (Pox meso)
- Ptx1 (Ptx1)
- RanBPM (Ran-binding protein M)
- ReepA (Receptor expression enhancing protein A)
- robo1 (roundabout 1)
- rost (rolling stone)
- Rtnl1 (Reticulon-like1)
- RyR (Ryanodine receptor)
- sd (scalloped)
- Sema2a (Semaphorin 2a)
- Sema5c (Semaphorin 5c)
- shakB (shaking B)
- side-IV (sidestep IV)
- side-VI (sidestep VI)
- sim (single-minded)
- slou (slouch)
- spz (spatzle)
- spz5 (spatzle 5)
- sr (stripe)
- sud1 (sudestada1)
- Sulf1 (Sulfated)
- TBPH (TAR DNA-binding protein-43 homolog)
- Ten-m (Tenascin major)
- tey (teyrha-meyrha)
- Tl (Toll)
- tn (thin)
- Trap1 (Trap1)
- Tsp (Thrombospondin)
- tum (tumbleweed)
- TyrRII (Tyramine receptor II)
- unc-45 (uncoordinated 45)
- vg (vestigial)
- Vha16-1 (Vacuolar H[+] ATPase 16kD subunit 1)
- vimar (visceral mesodermal armadillo-repeats)
- vvl (ventral veins lacking)
- wech (wech)
- Wnt4 (Wnt oncogene analog 4)
- Wnt5 (Wnt oncogene analog 5)
